Set: SW1573
Species: Homo sapiens
Database: Harmonizome dataset DepMap CRISPR Gene Dependency
Link: https://depmap.org/portal/cell_line/ACH-000677
Set type: cell line
Association: gene-cell line associations by sensitivity of cell line to gene knockdown
Measurement: relative cell proliferation

Genes (110):
OR6C2, CDH11, OR4K13, OR10P1, PCDHGA7, EVA1A, CARMIL3, CALHM3, DYDC2, HEPH, DHRS2, OR13C8, OR11H4, OR6C1, SLC7A8, CSMD2, SOAT1, OR5H2, CRTAC1, SRC, OR13A1, ARHGAP29, GCM1, FASTKD4, GPRIN2,
H1-7, SLC25A30, PARM1, MUCL1, OR6S1, OR6C76, CHP2, TSR3, KCNK9, CFAP58, OR6C3, KRT84, OR5AN1, ABCC10, INSL3, LRRK2, CSF1R, LRRC7, ZNF479, PSD, CTNNB1, F2R, RAB40A, FBXL7, DOCK5,
CMTM5, OR5M9, RSU1, OR4C11, COL24A1, PPP1R16B, TRIM43, LRFN5, SUN2, HAPLN4, CCDC51, UBE2D2, ZNF705G, PPP1R1A, LSAMP, MTMR3, IKZF4, MYH6, HPCAL4, CDH23, C8A, HS3ST4, LACRT, COMP, OR52E2,
ASTL, OR5B21, RNASE13, FASTKD5, MS4A8, XAF1, INPP5K, SERPINE1, OTUD6A, SMYD5, OR6C6, CFAP263, AMY2A, RNF41, HSD3B1, OR2AP1, TRABD2B, CCDC25, SENP1, CYP17A1, EFS, BARHL2, OR2W1, NCAN, ELMO2,
ABCA4, NPAS3, AKAP6, RNASE3, LMNA, E2F1, TSPAN4, TEKT2, CIMIP4, PGC
